mitochondrial tRNA 5'-end processing (GO:0097745)
Mus musculus, miEAA, GO Annotations indirect mature

microRNAs (1):
- mmu-miR-17-5p
